Organism: Pseudomonas aeruginosa PAO1
Source: Gene Ontology annotations
Aspect: cellular component
Evidence codes: IBA biological aspect of ancestor; IDA direct assay

Genes annotated directly (3):
- algU (RNA polymerase sigma factor AlgU): part of, IDA PMID:7644517
- rpoZ: part of, IBA
- rpoB: part of, IBA

GO term: cytosolic DNA-directed RNA polymerase complex
The eubacterial DNA-directed RNA polymerase is a multisubunit complex with a core composed of the essential subunits beta-prime, beta, and two copies of alpha and a fifth nonessential subunit called omega. An additional subunit, a sigma factor, is required for promoter recognition and specificity.
Identifier: GO:0000345
Parent terms: is a DNA-directed RNA polymerase complex; part of cytosol
